# positive regulation of immunoglobulin mediated immune response

Organism: Sus scrofa
Source: Gene Ontology annotations
Aspect: biological process
Evidence codes: IBA biological aspect of ancestor; IEA electronic annotation

Any process that activates or increases the frequency, rate, or extent of an immunoglobulin mediated immune response.

Genes annotated directly (2):
- CD226 (CD226 molecule): involved in, IBA; IEA
- NECTIN2 (nectin cell adhesion molecule 2): involved in, IBA

Further genes annotated to more specific terms (17):
- CLCF1 (cardiotrophin like cytokine factor 1)
- HMCES (5-hydroxymethylcytosine binding, ES cell specific)
- KMT5C (lysine methyltransferase 5C)
- MAD2L2 (mitotic arrest deficient 2 like 2)
- MSH2 (mutS homolog 2)
- PAXIP1 (PAX interacting protein 1)
- PMS2 (PMS1 homolog 2, mismatch repair system component)
- RIF1 (replication timing regulatory factor 1)
- SHLD1 (shieldin complex subunit 1)
- SHLD2 (shieldin complex subunit 2)
- SHLD3 (shieldin complex subunit 3)
- TFRC (transferrin receptor)
- TGFB1 (transforming growth factor beta 1)
- TNFSF13 (TNF superfamily member 13)
- TP53BP1 (tumor protein p53 binding protein 1)
- TREM2 (triggering receptor expressed on myeloid cells 2)
- XCL1 (chemokine (C motif) ligand 1)

Identifier: GO:0002891
Synonyms: up regulation of immunoglobulin mediated immune response; up-regulation of immunoglobulin mediated immune response; upregulation of immunoglobulin mediated immune response
Parent terms: is a positive regulation of B cell mediated immunity; is a regulation of immunoglobulin mediated immune response
Regulates: positively regulates immunoglobulin mediated immune response
Child terms with annotated genes: positive regulation of humoral immune response mediated by circulating immunoglobulin (1); positive regulation of isotype switching (15); positive regulation of immunoglobulin production in mucosal tissue (1)
